Set: TG(22:5(7Z,10Z,13Z,16Z,19Z)/20:4(5Z,8Z,11Z,14Z)/22:5(7Z,10Z,13Z,16Z,19Z))[iso3]
Species: Homo sapiens
Database: Harmonizome dataset HMDB Metabolites of Enzymes
Link: http://www.hmdb.ca/metabolites/HMDB10550
Set type: metabolite
Association: protein-metabolite associations by manual literature curation
Measurement: association by literature curation

Genes (26):
- APOC2 (apolipoprotein C2)
- CEL (carboxyl ester lipase)
- CES1 (carboxylesterase 1)
- DGAT1 (diacylglycerol O-acyltransferase 1)
- DGAT2 (diacylglycerol O-acyltransferase 2)
- GPAT3 (glycerol-3-phosphate acyltransferase 3)
- LIPC (lipase C, hepatic type)
- LIPE (lipase E, hormone sensitive type)
- LIPF (lipase F, gastric type)
- LIPG (lipase G, endothelial type)
- LPL (lipoprotein lipase)
- MGLL (monoglyceride lipase)
- MOGAT1 (monoacylglycerol O-acyltransferase 1)
- MOGAT2 (monoacylglycerol O-acyltransferase 2)
- MOGAT3 (monoacylglycerol O-acyltransferase 3)
- MTTP (microsomal triglyceride transfer protein)
- P4HB (prolyl 4-hydroxylase subunit beta)
- PLB1 (phospholipase B1)
- PLIN4 (perilipin 4)
- PNLIP (pancreatic lipase)
- PNLIPRP1 (pancreatic lipase related protein 1)
- PNLIPRP2 (pancreatic lipase related protein 2 (gene/pseudogene))
- PNLIPRP3 (pancreatic lipase related protein 3)
- PNPLA2 (patatin like domain 2, triacylglycerol lipase)
- PNPLA3 (patatin like domain 3, 1-acylglycerol-3-phosphate O-acyltransferase)
- PNPLA4 (patatin like domain 4, phospholipase and triacylglycerol lipase)
